ATP2C1 (Homo sapiens): relations recorded in MSigDB transcription factor motif sets

ATP2C1 has its expression controlled by DBP; ELK1; FOXA1; GABPA; GABPB2; GATA3; HSF1; IRF1; LEF1; MEF2A; MEIS1; NRF1; PAX2; PITX2; ZIC2.